Set: abnormal biliary tract physiology
Species: Homo sapiens
Database: Harmonizome dataset HPO Gene-Disease Associations
Description: A functional abnormality of the biliary tree. (Human Phenotype Ontology, HP_0012439)
Link: http://compbio.charite.de/hpoweb/showterm?id=HP:0012439
Set type: phenotype
Association: gene-phenotype associations by mapping disease genes to disease phenotypes
Measurement: association by data aggregation

Genes (9):
ABCB4, HSD17B4, MKS1, NPHP3, PHKG2, POLG, RPGRIP1L, TMEM216, TMEM67
